# interleukin-23-mediated signaling pathway (GO:0038155)

Organism: Homo sapiens
Source: miEAA, GO Annotations indirect mature

microRNAs (52):
- hsa-miR-1252-5p
- hsa-miR-1294
- hsa-miR-135b-3p
- hsa-miR-183-5p
- hsa-miR-188-5p
- hsa-miR-18a-3p
- hsa-miR-210-3p
- hsa-miR-298
- hsa-miR-3650
- hsa-miR-3672
- hsa-miR-378a-3p
- hsa-miR-378b
- hsa-miR-378c
- hsa-miR-378d
- hsa-miR-378e
- hsa-miR-378f
- hsa-miR-378h
- hsa-miR-378i
- hsa-miR-3919
- hsa-miR-422a
- hsa-miR-4292
- hsa-miR-4308
- hsa-miR-451b
- hsa-miR-4520-3p
- hsa-miR-4638-3p
- hsa-miR-4710
- hsa-miR-4756-3p
- hsa-miR-4787-5p
- hsa-miR-483-5p
- hsa-miR-484
- hsa-miR-514a-5p
- hsa-miR-518c-5p
- hsa-miR-548e-5p
- hsa-miR-548n
- hsa-miR-597-5p
- hsa-miR-6077
- hsa-miR-6134
- hsa-miR-615-3p
- hsa-miR-642b-5p
- hsa-miR-6516-3p
- hsa-miR-668-3p
- hsa-miR-670-5p
- hsa-miR-6752-5p
- hsa-miR-6758-5p
- hsa-miR-6782-5p
- hsa-miR-6791-5p
- hsa-miR-6842-5p
- hsa-miR-6856-5p
- hsa-miR-7110-5p
- hsa-miR-7854-3p
- hsa-miR-887-3p
- hsa-miR-92a-3p
